Organism: Drosophila melanogaster
Source: Alliance of Genome Resources curated wild-type expression

Genes expressed here (86):
- ac (achaete): (embryonic stage, RNA in situ) PMID:16453781; (embryonic stage, RNA in situ) PMID:3607875
- Act5C (Actin 5C): (embryonic stage, RNA in situ) PMID:2492241
- Adh (Alcohol dehydrogenase): (larval stage, transcript expression) PMID:2501128
- Ag5r2 (Antigen 5-related 2): (embryonic stage 17, RNA in situ) PMID:9831665; (embryonic stage 15, northern) PMID:9831665; 4 more
- amon (amontillado): (third instar larval stage, in situ reporter) PMID:21214272; (third instar larval stage, RNA in situ) PMID:21214272
- Ance (Angiotensin converting enzyme): (embryonic stage 16, northern) PMID:7547464; (embryonic stage 12, northern) PMID:7547464; 8 more
- AP-2mu (Adaptor Protein complex 2, mu subunit): (embryonic stage 16, RNA in situ) PMID:10375633; (late extended germ band stage, RNA in situ) PMID:10375633; 9 more
- arm (armadillo): (embryonic stage, protein expression) PMID:2225066
- ase (asense): (embryonic stage 12, RNA in situ) PMID:2461300; (late extended germ band stage, RNA in situ) PMID:2461300; 8 more
- ATP7 (ATP7): (third instar larval stage, in situ reporter) PMID:18321764
- bib (big brain): (embryonic stage 14, immunohistochemistry) PMID:9367444; (embryonic stage 15, immunohistochemistry) PMID:9367444; 1 more
- bowl (brother of odd with entrails limited): (early extended germ band stage, northern) PMID:8670819; (embryonic stage 12, northern) PMID:8670819; 4 more
- btl (breathless): (third instar larval stage, immunohistochemistry) PMID:10705444
- CCHa1 (CCHamide-1): (larval stage, immunohistochemistry) PMID:24850274
- CCHa2 (CCHamide-2): (larval stage, immunohistochemistry) PMID:24850274
- cdi (center divider): (embryonic stage 10, in situ reporter) PMID:10390152
- CG15096 (uncharacterized protein): (embryonic stage 16, RNA in situ) PMID:18255354; (embryonic stage 14, RNA in situ) PMID:18255354; 1 more
- CG30015 (uncharacterized protein): (wandering third instar larval stage, in situ reporter)
- cno (canoe): (embryonic stage 9, northern) PMID:7698650; (embryonic stage 7, northern) PMID:7698650; 2 more
- crb (crumbs): (embryonic stage 9, immunohistochemistry) PMID:2344615; (embryonic stage 11, immunohistochemistry) PMID:2344615; 3 more
- Crk (Crk oncogene): (embryonic stage 12, northern) PMID:10072777; (embryonic stage 11, northern) PMID:10072777; 4 more
- CtsL1 (Cathepsin L1): (embryonic stage 16, RNA in situ) PMID:7851441
- CycE (Cyclin E): (embryonic stage, RNA in situ) PMID:8156587; (embryonic stage, in situ reporter)
- Delta (delta): (embryonic stage 11, RNA in situ) PMID:2128477; (embryonic stage, immunohistochemistry) PMID:8330521; 3 more
- Dg (Dystroglycan): (embryonic stage 10, immunohistochemistry) PMID:18820475
- Dop2R (Dopamine 2-like receptor): (third instar larval stage, immunohistochemistry) PMID:17443795
- dpa (disc proliferation abnormal): (embryonic stage 17, RNA in situ) PMID:7489728; (embryonic stage 15, RNA in situ) PMID:7489728; 5 more
- drm (drumstick): (embryonic stage, in situ reporter) PMID:21425087; (embryonic stage, in situ reporter) PMID:19581445
- Dsp1 (Dorsal switch protein 1): (embryonic stage 13, RNA in situ) PMID:9883584
- dve (defective proventriculus): (embryonic stage 15, immunohistochemistry) PMID:9732270; (embryonic stage 16, immunohistochemistry) PMID:9732270; 4 more
- E2f1 (E2F transcription factor 1): (embryonic stage 13, RNA in situ) PMID:8674433
- emc (extra macrochaetae): (embryonic stage 13, northern) PMID:7947322; (embryonic stage 12, northern) PMID:7947322; 1 more
- Galphaf (G protein alpha subunit f): (embryonic stage, transcript expression) PMID:7683429
- gbb (glass bottom boat): (embryonic stage 13, RNA in situ) PMID:1601181; (embryonic stage 12, RNA in situ) PMID:1601181; 7 more
- Gcn2 (Gcn2): (embryonic stage 12, northern) PMID:9139706; (embryonic stage 14, northern) PMID:9139706; 1 more
- H (Hairless): (embryonic stage, RNA in situ) PMID:1419850; (embryonic stage, transcript expression) PMID:1419850
- Hr38 (Hormone receptor-like in 38): (embryonic stage, in situ reporter)
- Ilp3 (Insulin-like peptide 3): (third instar larval stage, in situ reporter) PMID:19319573
- jing (jing): (embryonic stage, RNA in situ) PMID:8104141; (embryonic stage, in situ reporter) PMID:8104141
- Kaz-m1 (Kazal-type protease inhibitor m1): (embryonic stage, RNA in situ) PMID:10072784
- l(1)sc (lethal of scute): (embryonic stage, RNA in situ) PMID:3607875; (embryonic stage, transcript expression) PMID:16453781
- lic (licorne): (embryonic stage, RNA in situ) PMID:9584193
- mav (maverick): (embryonic stage 13, RNA in situ) PMID:10906462
- mesh (mesh): (third instar larval stage, immunohistochemistry) PMID:22854041
- mew (multiple edematous wings): (embryonic stage, RNA in situ) PMID:8240969
- miple2 (midkine and pleiotrophin 2): (early third instar larval stage, RNA in situ) PMID:25380037
- mir-8 (mir-8 stem loop): (embryonic stage 13, RNA in situ) PMID:16330759
- Moca-cyp (Moca-cyp): (embryonic stage 10, immunohistochemistry) PMID:12154086; (embryonic stage 8, RNA in situ) PMID:12154086; 10 more
- mod (modulo): (embryonic stage 12, immunohistochemistry) PMID:1425581; (embryonic stage 11, immunohistochemistry) PMID:1425581; 1 more
- ms(3)98B: (embryonic stage, in situ reporter)
- MtnB (Metallothionein B): (third instar larval stage, in situ reporter) PMID:26545796
- mtSSB (mitochondrial single stranded DNA-binding protein): (embryonic stage, northern) PMID:10788480
- Muc18B (Mucin 18B): (embryonic stage 13, RNA in situ) PMID:18725942
- Mvl (Malvolio): (third instar larval stage, immunohistochemistry) PMID:16651563
- Myo61F (Myosin 61F): (late embryonic stage, immunohistochemistry) PMID:7589814
- NAAT1 (Nutrient Amino Acid Transporter 1): (third instar larval stage, RNA in situ) PMID:18718864
- ninaD (neither inactivation nor afterpotential D): (wandering third instar larval stage, in situ reporter) PMID:23064556; (larval stage, in situ reporter) PMID:19325039
- Npc1b (Niemann-Pick type C-1b): (third instar larval stage, in situ reporter) PMID:17339027
- odd (odd skipped): (embryonic stage 15, immunohistochemistry) PMID:10960790; (embryonic stage 14, immunohistochemistry) PMID:10960790; 5 more
- Orcokinin (orcokinin): (larval stage, immunohistochemistry) PMID:24850274; (larval stage, in situ reporter) PMID:24850274
- p120ctn (p120 catenin): (embryonic stage, immunohistochemistry) PMID:12551951
- p38b (p38b MAP kinase): (embryonic stage, RNA in situ) PMID:9584193
- Ptp4E (Protein tyrosine phosphatase 4E): (embryonic stage 11, RNA in situ) PMID:18237413; (embryonic stage 17, RNA in situ) PMID:18237413; 6 more
- Ptx1 (Ptx1): (embryonic stage 14, RNA in situ) PMID:9431811; (embryonic stage 13, immunohistochemistry) PMID:9431811; 6 more
- pyr (pyramus): (embryonic stage 11, RNA in situ) PMID:22609944
- RapGAP1 (Rap GTPase activating protein 1): (embryonic stage 4, RNA in situ) PMID:23623612; (embryonic stage 5, RNA in situ) PMID:23623612
- retn (retained): (embryonic stage 15, RNA in situ) PMID:8622680; (embryonic stage 16, RNA in situ) PMID:8622680
- sc (scute): (embryonic stage, RNA in situ) PMID:3607875; (embryonic stage, transcript expression) PMID:16453781
- schlank (schlank): (embryonic stage 15, immunohistochemistry) PMID:21907829; (embryonic stage 15, RNA in situ) PMID:21907829; 2 more
- Scr (Sex combs reduced): (embryonic stage, RNA in situ) PMID:2450726; (embryonic stage 15, in situ reporter) PMID:7713432; 5 more
- shg (shotgun): (embryonic stage, in situ reporter)
- shn (schnurri): (embryonic stage 9, RNA in situ) PMID:7774017; (embryonic stage 10, RNA in situ) PMID:7774017; 1 more
- slou (slouch): (embryonic stage 14, immunohistochemistry) PMID:8049469
- sNPF (short neuropeptide F precursor): (third instar larval stage, immunohistochemistry) PMID:19319573
- Socs36E (Suppressor of cytokine signaling at 36E): (embryonic stage 16, RNA in situ) PMID:12101419; (embryonic stage 17, RNA in situ) PMID:12101419
- speck (speck): (embryonic stage 15, RNA in situ) PMID:8901578; (embryonic stage 17, RNA in situ) PMID:8901578; 1 more
- SREBP (Sterol regulatory element binding protein): (third instar larval stage, in situ reporter) PMID:16753579
- Syn2 (Syntrophin-like 2): (embryonic stage 16, RNA in situ) PMID:15161095
- Syx1A (Syntaxin 1A): (embryonic stage, in situ reporter) PMID:7834751; (embryonic stage 16, immunohistochemistry) PMID:7834751; 2 more
- tkv (thickveins): (embryonic stage 14, RNA in situ) PMID:8044839; (embryonic stage 16, RNA in situ) PMID:8044839; 2 more
- Tollo (tollo): (embryonic stage 15, RNA in situ) PMID:12617819
- trr (trithorax-related): (embryonic stage 12, RNA in situ) PMID:10354481
- und (uninitiated): (gastrula stage, RNA in situ) PMID:10354468
- Vha68-2 (Vacuolar H[+] ATPase 68 kDa subunit 2): (embryonic stage, in situ reporter)
- vkg (viking): (embryonic stage, in situ reporter)
- vnd (ventral nervous system defective): (embryonic stage 15, RNA in situ) PMID:7628450; (embryonic stage 16, RNA in situ) PMID:7628450; 3 more

Further genes annotated to more specific terms (5):
- AstA (Allatostatin A)
- AstC (Allatostatin C)
- Dh31 (Diuretic hormone 31)
- Mip (Myoinhibiting peptide precursor)
- Tk (Tachykinin)

Structure: embryonic/larval posterior midgut
Posterior-most portion of the embryonic/larval midgut. The posterior half of this region is highly alkaline (> pH10; Shanbhag and Tripathi, 2009).
Identifier: FBbt:00001885
Synonyms: posterior embryonic/larval midgut; posterior larval midgut
Parent terms: is a posterior endoderm derivative; is a gut section; part of embryonic/larval midgut
Child terms with annotated genes: larval midgut neutral region (3); larval midgut transition region (3); larval midgut alkaline region (3)
